# digestive system development

Organism: Danio rerio
Source: Gene Ontology annotations
Aspect: biological process
Evidence codes: IMP mutant phenotype

The process whose specific outcome is the progression of the digestive system over time, from its formation to the mature structure. The digestive system is the entire structure in which digestion takes place. Digestion is all of the physical, chemical, and biochemical processes carried out by multicellular organisms to break down ingested nutrients into components that may be easily absorbed and directed into metabolism.

Genes annotated directly (5):
- ltv1 (LTV1 ribosome biogenesis factor): acts upstream of or within, IMP PMID:34692673 | involved in, IMP PMID:34692673
- apc (APC regulator of WNT signaling pathway): acts upstream of or within, IMP PMID:14534590
- mphosph10 (M-phase phosphoprotein 10 (U3 small nucleolar ribonucleoprotein)): acts upstream of or within, IMP PMID:30773582
- leg1.1 (liver-enriched gene 1, tandem duplicate 1): acts upstream of or within, IMP PMID:21857963
- leg1.2 (liver-enriched gene 1, tandem duplicate 2): acts upstream of or within, IMP PMID:21857963

Further genes annotated to more specific terms (105):
- agr2 (anterior gradient 2)
- ahctf1 (AT-hook containing transcription factor 1)
- ap1m1 (adaptor related protein complex 1 subunit mu 1)
- arxa (aristaless related homeobox a)
- ascl1a (achaete-scute family bHLH transcription factor 1a)
- cc2d1a (coiled-coil and C2 domain containing 1A)
- cdx4 (caudal type homeobox 4)
- chd7 (chromodomain helicase DNA binding protein 7)
- chd8 (chromodomain helicase DNA binding protein 8)
- clmpa (CXADR like cell adhesion molecule a)
- cnot3a (CCR4-NOT transcription complex, subunit 3a)
- ddx46 (DEAD-box helicase 46)
- dhps (deoxyhypusine synthase)
- dhx15 (DEAH-box helicase 15)
- dld (deltaD)
- dnmt1 (DNA methyltransferase 1)
- dnmt3bb.2 (DNA methyltransferase 3 beta, tandem duplicate b.2)
- eed (embryonic ectoderm development)
- ezh2 (enhancer of zeste 2 polycomb repressive complex 2 subunit)
- fgfr2 (fibroblast growth factor receptor 2)
- flna (filamin A, alpha (actin binding protein 280))
- gldc (glycine decarboxylase)
- gpr22a (G protein-coupled receptor 22a)
- hand2 (heart and neural crest derivatives expressed 2)
- hdac1 (histone deacetylase 1)
- hhex (hematopoietically expressed homeobox)
- hnf1ba (HNF1 homeobox Ba)
- hoxc8a (homeobox C8a)
- hspb12 (heat shock protein, alpha-crystallin-related, b12)
- ikzf5 (IKAROS family zinc finger 5)
- invs (inversin)
- isl1a (ISL LIM homeobox 1a)
- isl2a (ISL LIM homeobox 2a)
- isl2b (ISL LIM homeobox 2b)
- jag1b (jagged canonical Notch ligand 1b)
- jag2a (jagged canonical Notch ligand 2a)
- klf5a (KLF transcription factor 5a)
- klf6a (KLF transcription factor 6a)
- lnx2a (ligand of numb-protein X 2a)
- lnx2b (ligand of numb-protein X 2b)
- mapk7 (mitogen-activated protein kinase 7)
- mb (myoglobin)
- med24 (mediator complex subunit 24)
- mib1 (MIB E3 ubiquitin protein ligase 1)
- mon1a (MON1 secretory trafficking family member A)
- mpc1 (mitochondrial pyruvate carrier 1)
- mtor (mechanistic target of rapamycin kinase)
- myh11a (myosin, heavy chain 11a, smooth muscle)
- myo1b (myosin IB)
- myod1 (myogenic differentiation 1)
- nipbla (NIPBL cohesin loading factor a)
- nipblb (NIPBL cohesin loading factor b)
- nog3 (noggin 3)
- nol9 (nucleolar protein 9)
- notch1a (notch receptor 1a)
- notch1b (notch receptor 1b)
- notch2 (notch receptor 2)
- nphp4 (nephronophthisis 4)
- nr5a2 (nuclear receptor subfamily 5, group A, member 2)
- nr6a1a (nuclear receptor subfamily 6, group A, member 1a)
- nr6a1b (nuclear receptor subfamily 6, group A, member 1b)
- nup54 (nucleoporin 54)
- nup62l (nucleoporin 62 like)
- pes1 (pescadillo ribosomal biogenesis factor 1)
- pitx2 (paired-like homeodomain 2)
- pllp (plasmolipin)
- polr3b (polymerase (RNA) III (DNA directed) polypeptide B)
- ppdpfa (pancreatic progenitor cell differentiation and proliferation factor a)
- ppm1kb (protein phosphatase, Mg2+/Mn2+ dependent 1Kb)
- prkci (protein kinase C, iota)
- ptf1a (pancreas associated transcription factor 1a)
- ptger4a (prostaglandin E receptor 4 (subtype EP4) a)
- ptgs1 (prostaglandin-endoperoxide synthase 1)
- rab11fip5a (RAB11 family interacting protein 5a (class I))
- rab11fip5b (RAB11 family interacting protein 5b (class I))
- rargb (retinoic acid receptor, gamma b)
- rbm19 (RNA binding motif protein 19)
- rnpc3 (RNA-binding region (RNP1, RRM) containing 3)
- rps6ka3a (ribosomal protein S6 kinase A3a)
- ruvbl2 (RuvB-like AAA ATPase 2)
- sart3 (spliceosome associated factor 3, U4/U6 recycling protein)
- sbds (SBDS ribosome maturation factor)
- selenoh (selenoprotein H)
- septin6 (septin 6)
- shha (sonic hedgehog signaling molecule a)
- six1b (SIX homeobox 1b)
- slc12a3 (solute carrier family 12 member 3)
- slc20a1a (solute carrier family 20 member 1a)
- smo (smoothened, frizzled class receptor)
- spaw (southpaw)
- srp54 (signal recognition particle 54)
- suv39h1a (SUV39H1 histone lysine methyltransferase a)
- tbx1 (T-box transcription factor 1)
- tbx20 (T-box transcription factor 20)
- tbxta (T-box transcription factor Ta)
- tcf21 (transcription factor 21)
- tdgf1 (teratocarcinoma-derived growth factor 1)
- tsc2 (TSC complex subunit 2)
- ttc7a (tetratricopeptide repeat domain 7A)
- urb1 (URB1 ribosome biogenesis homolog)
- utp25 (UTP25 small subunit processor component)
- vangl2 (VANGL planar cell polarity protein 2)
- wrn (WRN RecQ like helicase)
- wtip (WT1 interacting protein)
- yap1 (Yes1 associated transcriptional regulator)

Identifier: GO:0055123
Parent terms: is a system development; is a animal gross anatomical part developmental process
Child terms with annotated genes: exocrine pancreas development (36); digestive tract development (84)
